Curated Gene Ontology annotations of one organism (part 2 of 3)
Evidence codes: IC inferred by curator; IDA direct assay; IEP expression pattern; IMP mutant phenotype; IPI physical interaction; ISA sequence alignment; ISS sequence or structural similarity; TAS traceable author statement

aryl hydrocarbon receptor binding (molecular function, GO:0017162)
- ARNT: enables, ISS

beta-catenin binding (molecular function, GO:0008013)
- GSK3B (Glycogen synthase kinase-3 beta): enables, IC (has input UniProtKB:H0Z303; occurs in brain) PMID:26065821

bitter taste receptor activity (molecular function, GO:0033038)
- LOC105759119 (Taste receptor type 2): enables, IMP PMID:25180257

calcium ion binding (molecular function, GO:0005509)
- TNNC1 (Troponin C, slow skeletal and cardiac muscles): enables, ISS
- PPP3CB: enables, ISS

calmodulin binding (molecular function, GO:0005516)
- PPP3CB: enables, ISS

cannabinoid receptor activity (molecular function, GO:0004949)
- CNR1: enables, IMP (occurs in area X of basal ganglion; occurs in medium spiny neuron) PMID:21177997

carbon monoxide binding (molecular function, GO:0070025)
- LOC100232117: enables, ISS

cardiolipin binding (molecular function, GO:1901612)
- RPE65: enables, ISS

caspase binding (molecular function, GO:0089720)
- XIAP: enables, IPI with UniProtKB:H0Z8H6 (occurs in brain) PMID:17178408

chloride ion binding (molecular function, GO:0031404)
- Q9IA33: enables, ISS

core promoter sequence-specific DNA binding (molecular function, GO:0001046)
- ARNT: enables, ISS
- FoxP2: enables, IDA PMID:27105823
- foxp2: enables, IDA PMID:27105823

creatine kinase activity (molecular function, GO:0004111)
- B5G2S9: enables, ISS
- B5G2T4: enables, ISS
- B5G2T1: enables, ISS

dopamine neurotransmitter receptor activity (molecular function, GO:0004952)
- DRD1 (D(1A) dopamine receptor): enables, IMP (occurs in medium spiny neuron; occurs in basal ganglion) PMID:12853427

double-stranded methylated DNA binding (molecular function, GO:0010385)
- EGR1: enables, ISS

enzyme activator activity (molecular function, GO:0008047)
- B5FY69: enables, ISS

enzyme binding (molecular function, GO:0019899)
- B5FX97: enables, ISS
- PPP3CB: enables, ISS

eukaryotic initiation factor 4G binding (molecular function, GO:0031370)
- B5FX97: enables, ISS

glutamate receptor activity (molecular function, GO:0008066)
- GRM5 (Metabotropic glutamate receptor 5): enables, IMP (occurs in area X of basal ganglion; occurs in presynapse) PMID:21177997
- GRM1 (Metabotropic glutamate receptor 1): enables, IMP (occurs in area X of basal ganglion; occurs in presynapse) PMID:21177997

guanyl-nucleotide exchange factor activity (molecular function, GO:0005085)
- LAMTOR2: contributes to, ISS
- LAMTOR3: contributes to, ISS

hemi-methylated DNA-binding (molecular function, GO:0044729)
- EGR1: enables, ISS

histone acetyltransferase binding (molecular function, GO:0035035)
- EGR1: enables, ISA PMID:9501495

leptin receptor activity (molecular function, GO:0038021)
- LEPR: enables, IDA PMID:24823393

leptin receptor binding (molecular function, GO:1990460)
- LPN: enables, IDA PMID:24823393

mRNA binding (molecular function, GO:0003729)
- NCBP2: enables, ISS

manganese ion binding (molecular function, GO:0030145)
- GALNT3 (Polypeptide N-acetylgalactosaminyltransferase 3): enables, IDA PMID:31932717

microtubule binding (molecular function, GO:0008017)
- SVBP: enables, ISS
- ARL3: enables, ISS

molecular adaptor activity (molecular function, GO:0060090)
- LAMTOR2: contributes to, ISS
- LAMTOR3: contributes to, ISS
- BBLN: enables, ISS

molybdopterin synthase activity (molecular function, GO:0030366)
- MOCS2: contributes to, ISS

muscle alpha-actinin binding (molecular function, GO:0051371)
- VCL: enables, ISS

nuclear estrogen receptor activity (molecular function, GO:0030284)
- ESR1: enables, ISS

nuclear receptor activity (molecular function, GO:0004879)
- AHR: enables, ISS

oxidoreductase activity, acting on NAD(P)H, quinone or similar compound as acceptor (molecular function, GO:0016655)
- AIFM2: enables, ISS (has input menatetrenone; has output CHEBI:193091); enables, ISS (has input phylloquinone; has output phyllohydroquinone)

oxygen binding (molecular function, GO:0019825)
- LOC100232117: enables, ISS

peptide hormone binding (molecular function, GO:0017046)
- VT1: enables, ISS
- LEPR: enables, IDA PMID:24823393

phosphatase inhibitor activity (molecular function, GO:0019212)
- ARPP19 (cAMP-regulated phosphoprotein 19): enables, ISS

phosphatidylcholine binding (molecular function, GO:0031210)
- RPE65: enables, ISS

phosphatidylinositol-4,5-bisphosphate phospholipase C activity (molecular function, GO:0004435)
- PLCB1 (1-phosphatidylinositol 4,5-bisphosphate phosphodiesterase): enables, ISS

phosphatidylserine binding (molecular function, GO:0001786)
- RPE65: enables, ISS

phospholipase D activator activity (molecular function, GO:1990583)
- B5FY69: enables, ISS

polypeptide N-acetylgalactosaminyltransferase activity (molecular function, GO:0004653)
- GALNT3: enables, IDA PMID:31932717

promoter-specific chromatin binding (molecular function, GO:1990841)
- EGR1: enables, ISS

protein domain specific binding (molecular function, GO:0019904)
- SKIL: enables, ISS
- SKI: enables, ISS

protein heterodimerization activity (molecular function, GO:0046982)
- ARNT: enables, ISS

protein homodimerization activity (molecular function, GO:0042803)
- ACTN1: enables, ISS
- SKIL: enables, ISS
- FoxP2: enables, ISS
- TGFB2: enables, ISS
- Q9IA36: enables, ISS
- SKI: enables, ISS
- VCL: enables, ISS
- Q9IA33: enables, ISS

protein phosphatase 2A binding (molecular function, GO:0051721)
- ARPP19: enables, ISS

protein phosphatase 2B binding (molecular function, GO:0030346)
- PPP3CB: enables, ISS

protein phosphatase regulator activity (molecular function, GO:0019888)
- ARPP19: enables, ISS

protein serine/threonine kinase activator activity (molecular function, GO:0043539)
- CCND1: enables, ISS

protein serine/threonine kinase activity (molecular function, GO:0004674)
- GSK3B: enables, IMP (has input UniProtKB:H0Z303; occurs in brain) PMID:26065821

retinal dehydrogenase (NAD+) activity (molecular function, GO:0001758)
- ALDH1A2 (Retinal dehydrogenase 2): enables, ISS

scaffold protein binding (molecular function, GO:0097110)
- VCL: enables, ISS

sequence-specific DNA binding (molecular function, GO:0043565)
- SKIL: enables, ISS
- SKI: enables, ISS
- EGR1: enables, ISA PMID:9501495; enables, ISS

signaling receptor binding (molecular function, GO:0005102)
- TGFB2: enables, ISS

snRNA binding (molecular function, GO:0017069)
- NCBP2: enables, ISS

steroid 17-alpha-monooxygenase activity (molecular function, GO:0004508)
- Q7T1S9 (Steroid 17-alpha-hydroxylase/17,20 lyase): enables, IDA (occurs in gonad; has output 17alpha-hydroxyprogesterone; has output androst-4-ene-3,17-dione; has output testosterone; has input progesterone) PMID:10480985

synthetic cannabinoid binding (molecular function, GO:1904483)
- CNR1: enables, IDA (has input synthetic cannabinoid) PMID:10700562

transcription cis-regulatory region binding (molecular function, GO:0000976)
- EGR1: enables, ISA PMID:9501495

transcription coactivator activity (molecular function, GO:0003713)
- ENY2: enables, ISS

transcription corepressor activity (molecular function, GO:0003714)
- HDAC3 (Histone deacetylase 3): enables, ISS

transforming growth factor beta binding (molecular function, GO:0050431)
- TGFBR2: enables, ISS
- TGFBR1: enables, ISS

transforming growth factor beta receptor activity, type I (molecular function, GO:0005025)
- TGFBR1: enables, ISS

transforming growth factor beta receptor binding (molecular function, GO:0005160)
- TGFB2: enables, ISS

translation initiation factor activity (molecular function, GO:0003743)
- EIF3H: contributes to, ISS
- EIF3I: enables, ISS

transmembrane signaling receptor activity (molecular function, GO:0004888)
- VT1: enables, ISS

type I transforming growth factor beta receptor binding (molecular function, GO:0034713)
- TGFBR2: enables, ISS

type II transforming growth factor beta receptor binding (molecular function, GO:0005114)
- TGFB2: enables, ISS

type III transforming growth factor beta receptor binding (molecular function, GO:0034714)
- TGFB2: enables, ISS

tyrosine 3-monooxygenase activity (molecular function, GO:0004511)
- TH: enables, ISS

vinculin binding (molecular function, GO:0017166)
- ACTN1: enables, ISS
- PXN: enables, ISS
- VCL: enables, ISS

voltage-gated monoatomic ion channel activity (molecular function, GO:0005244)
- NTRK2 (Tyrosine-protein kinase receptor): enables, ISS

zinc ion binding (molecular function, GO:0008270)
- B5G2T6 (Metallothionein): enables, ISS
- EGR1: enables, ISS

DNA damage response (biological process, GO:0006974)
- INIP: involved in, ISS
- CCND1: involved in, ISS

DNA repair (biological process, GO:0006281)
- INIP: involved in, ISS

G1/S transition of mitotic cell cycle (biological process, GO:0000082)
- CCND1: involved in, ISS

G2/M transition of mitotic cell cycle (biological process, GO:0000086)
- ARPP19: involved in, ISS

Golgi organization (biological process, GO:0007030)
- B5FY69: involved in, ISS

Mo-molybdopterin cofactor biosynthetic process (biological process, GO:0006777)
- MOCS2: involved in, ISS

RNA export from nucleus (biological process, GO:0006405)
- ALYREF: involved in, ISS

absorption of UV light (biological process, GO:0016039)
- Q9IA33: involved in, ISS

absorption of visible light (biological process, GO:0016038)
- Q9IA35 (Rhodopsin): involved in, ISS
- Q9I8R6 (G-protein coupled receptors family 1 profile domain-containing protein): involved in, ISS
- Q9IA34 (G-protein coupled receptors family 1 profile domain-containing protein): involved in, ISS
- Q9IA33: involved in, ISS

activin receptor signaling pathway (biological process, GO:0032924)
- TGFBR1: involved in, ISS

adenylate cyclase-activating G protein-coupled receptor signaling pathway (biological process, GO:0007189)
- DRD1: involved in, IMP (occurs in medium spiny neuron; occurs in basal ganglion) PMID:12853427

adenylate cyclase-activating dopamine receptor signaling pathway (biological process, GO:0007191)
- DRD1: involved in, IMP (occurs in medium spiny neuron; occurs in basal ganglion) PMID:12853427

androgen biosynthetic process (biological process, GO:0006702)
- AKR1D1: involved in, IMP (occurs in telencephalon; has input androst-4-ene-3,17-dione; has output estrone; has input testosterone) PMID:9098536
- SRD5A3: involved in, IMP (occurs in telencephalon; has input androst-4-ene-3,17-dione; has output 5alpha-androstane-3,17-dione; has input testosterone; has output 17beta-hydroxy-5alpha-androstan-3-one) PMID:9098536

androst-4-ene-3,17-dione biosynthetic process (biological process, GO:1903449)
- Q7T1S9: involved in, IDA (occurs in gonad) PMID:10480985

anterior/posterior pattern specification (biological process, GO:0009952)
- SHH: involved in, ISS

atrioventricular valve formation (biological process, GO:0003190)
- OLFM1 (Olfactomedin-like domain-containing protein): involved in, ISS

axon development (biological process, GO:0061564)
- SVBP: involved in, ISS

brain development (biological process, GO:0007420)
- B5G0F0 (Tubulin-specific chaperone A): involved in, IMP (occurs in arcopallium) PMID:25702708
- CYP19A1: involved in, IMP (occurs in arcopallium) PMID:25702708
- TBCA (Tubulin-specific chaperone A): involved in, IMP (occurs in arcopallium) PMID:25702708
- HTT (Huntingtin): involved in, IEP (occurs in area X of basal ganglion) PMID:26436900
- B5G0F2 (Tubulin-specific chaperone A): involved in, IMP (occurs in arcopallium) PMID:25702708
- B5G0E8 (Tubulin-specific chaperone A): involved in, IMP (occurs in arcopallium) PMID:25702708
- B5G0E7 (Tubulin-specific chaperone A): involved in, IMP (occurs in arcopallium) PMID:25702708

calcineurin-mediated signaling (biological process, GO:0097720)
- PPP3CB: involved in, ISS

calcium-mediated signaling (biological process, GO:0019722)
- VT1: involved in, ISS

cardiac epithelial to mesenchymal transition (biological process, GO:0060317)
- TGFB2: involved in, ISS
- OLFM1: involved in, ISS
- TGFBR2: involved in, ISS
- TGFBR1: involved in, ISS

cardiac muscle cell contraction (biological process, GO:0086003)
- B5G2R5 (peptidylprolyl isomerase): involved in, IMP (occurs in fetal cardiomyocyte) PMID:11341768

cardiac muscle cell proliferation (biological process, GO:0060038)
- TGFB2: involved in, ISS

cardioblast differentiation (biological process, GO:0010002)
- TGFB2: involved in, ISS

caudate nucleus development (biological process, GO:0021757)
- FoxP2: involved in, ISS

cell activation (biological process, GO:0001775)
- TGFBR2: involved in, ISS

cell growth (biological process, GO:0016049)
- CNR1: involved in, IMP (occurs in telencephalic song nucleus HVC) PMID:21737064

cell migration (biological process, GO:0016477)
- TGFB2: involved in, ISS

cell morphogenesis (biological process, GO:0000902)
- TGFB2: involved in, ISS

cell surface receptor signaling pathway via JAK-STAT (biological process, GO:0007259)
- LPN: involved in, IMP PMID:24823393

cell-cell junction assembly (biological process, GO:0007043)
- FLCN: involved in, ISS

cell-cell junction organization (biological process, GO:0045216)
- TGFB2: involved in, ISS

cellular response to amino acid stimulus (biological process, GO:0071230)
- LAMTOR2: involved in, ISS
- LAMTOR3: involved in, ISS

cellular response to cycloheximide (biological process, GO:0071409)
- LOC105759119: involved in, IDA PMID:25180257

cellular response to dopamine (biological process, GO:1903351)
- DRD2 (G-protein coupled receptors family 1 profile domain-containing protein): involved in, IDA (occurs in area X of basal ganglion; occurs in medium spiny neuron) PMID:12077216
- DRD1: involved in, IDA (occurs in area X of basal ganglion; occurs in medium spiny neuron) PMID:12077216

cellular response to estradiol stimulus (biological process, GO:0071392)
- CYP19A1: involved in, IDA (occurs in hippocampal formation) PMID:10880992

cellular response to interleukin-8 (biological process, GO:0098759)
- EGR1: involved in, ISS PMID:9501495

cellular response to testosterone stimulus (biological process, GO:0071394)
- TNR (Tenascin-R): involved in, IDA (occurs in arcopallium; occurs in telencephalic song nucleus HVC) PMID:8933378

cellular response to xenobiotic stimulus (biological process, GO:0071466)
- LOC105759119: involved in, IDA PMID:25180257

chondroblast differentiation (biological process, GO:0060591)
- SHH: involved in, ISS

chondrocyte development (biological process, GO:0002063)
- BMPR1B (receptor protein serine/threonine kinase): involved in, ISS

chondrocyte differentiation (biological process, GO:0002062)
- SHH: involved in, ISS

cilium assembly (biological process, GO:0060271)
- ARL3: involved in, ISS
- IFT43: involved in, ISS

circadian regulation of gene expression (biological process, GO:0032922)
- EGR1: involved in, ISS

collagen fibril organization (biological process, GO:0030199)
- TGFB2: involved in, ISS

commissural neuron axon guidance (biological process, GO:0071679)
- SHH: involved in, ISS

courtship behavior (biological process, GO:0007619)
- TH: involved in, IDA PMID:21605658

dendritic spine morphogenesis (biological process, GO:0060997)
- CNR1: involved in, IMP (occurs in area X of basal ganglion; occurs in telencephalic song nucleus HVC) PMID:21737064
- FoxP2: involved in, IMP (occurs in area X of basal ganglion; occurs in medium spiny neuron; occurs in medium spiny neuron; occurs in ventricular zone) PMID:20528955
- foxp2: involved in, IMP (occurs in area X of basal ganglion; occurs in medium spiny neuron; occurs in medium spiny neuron; occurs in ventricular zone) PMID:20528955

detection of mechanical stimulus involved in sensory perception of sound (biological process, GO:0050910)
- ADRA2A (G-protein coupled receptors family 1 profile domain-containing protein): involved in, IDA (occurs in nidopallium) PMID:26109659

dopamine biosynthetic process (biological process, GO:0042416)
- TH: involved in, TAS PMID:21605658

embryonic digestive tract development (biological process, GO:0048566)
- TGFB2: involved in, ISS

embryonic limb morphogenesis (biological process, GO:0030326)
- SHH: involved in, ISS

embryonic pattern specification (biological process, GO:0009880)
- SHH: involved in, ISS

embryonic retina morphogenesis in camera-type eye (biological process, GO:0060059)
- SHH: involved in, ISS

endochondral bone morphogenesis (biological process, GO:0060350)
- BMPR1B: involved in, ISS
- BMPR2 (Bone morphogenetic protein receptor type-2): involved in, ISS

endothelial cell activation (biological process, GO:0042118)
- TGFBR1: involved in, ISS

energy homeostasis (biological process, GO:0097009)
- FLCN: involved in, ISS

epithelial cell differentiation (biological process, GO:0030855)
- TGFB2: acts upstream of, ISS

epithelial to mesenchymal transition (biological process, GO:0001837)
- TGFB2: involved in, ISS

epithelial to mesenchymal transition involved in endocardial cushion formation (biological process, GO:0003198)
- RRBP1: involved in, ISS

estrogen biosynthetic process (biological process, GO:0006703)
- CYP19A1: involved in, IDA (occurs in gonad; has output estrone; has output estradiol) PMID:10480985; involved in, IDA (occurs in brain; has input androst-4-ene-3,17-dione; has output estrone; has output 17beta-estradiol; occurs in pituitary gland) PMID:2034664; involved in, IMP (occurs in telencephalon; has input androst-4-ene-3,17-dione; has output estradiol; has input testosterone) PMID:9098536

extrinsic apoptotic signaling pathway (biological process, GO:0097191)
- TGFB2: involved in, ISS

eye development (biological process, GO:0001654)
- TGFB2: involved in, ISS
- TGFBR2: involved in, ISS

fibroblast growth factor production (biological process, GO:0090269)
- SHH: involved in, ISS

filopodium assembly (biological process, GO:0046847)
- CNR1: involved in, IMP PMID:22568949

flight behavior (biological process, GO:0007629)
- TH: involved in, IDA PMID:21605658

floor plate formation (biological process, GO:0021508)
- SHH: involved in, ISS

gamma-tubulin complex localization (biological process, GO:0033566)
- mzt1: involved in, ISS

glial cell migration (biological process, GO:0008347)
- TGFB2: involved in, ISS

grooming behavior (biological process, GO:0007625)
- TH: involved in, IDA PMID:21605658

growth plate cartilage chondrocyte growth (biological process, GO:0003430)
- SHH: involved in, ISS

habituation (biological process, GO:0046959)
- CASP3: involved in, IDA (occurs in nidopallium; occurs in neuron; part of response to auditory stimulus) PMID:17178408

heart development (biological process, GO:0007507)
- B5G2R5: involved in, IMP PMID:11341768
- TGFB2: involved in, ISS
- TGFBR2: involved in, ISS
- TGFBR1: involved in, ISS

heart morphogenesis (biological process, GO:0003007)
- TGFB2: involved in, ISS

heat generation (biological process, GO:0031649)
- PRKAA1 (5'-AMP-activated protein kinase catalytic subunit alpha-1): involved in, ISS

hemopoiesis (biological process, GO:0030097)
- FLCN: involved in, ISS

homeostasis of number of retina cells (biological process, GO:0048877)
- SHH: involved in, ISS

inter-male aggressive behavior (biological process, GO:0002121)
- VT3 (G-protein coupled receptors family 1 profile domain-containing protein): involved in, IMP PMID:9918225

interleukin-1-mediated signaling pathway (biological process, GO:0070498)
- EGR1: involved in, ISA PMID:9501495

intermediate filament bundle assembly (biological process, GO:0045110)
- BBLN: involved in, ISS

intracellular protein localization (biological process, GO:0008104)
- LAMTOR2: involved in, ISS
- LAMTOR3: involved in, ISS

intracellular signal transduction (biological process, GO:0035556)
- FLCN: involved in, ISS
- TGFBR1: involved in, ISS

intraciliary retrograde transport (biological process, GO:0035721)
- IFT43: involved in, ISS

kidney development (biological process, GO:0001822)
- ARL3: involved in, ISS

learned vocalization behavior (biological process, GO:0098583)
- Q9W618 (CREB): involved in, IMP PMID:26048905
- FoxP2: involved in, IMP (occurs in area X of basal ganglion) PMID:18052609
- foxp2: involved in, IMP (occurs in area X of basal ganglion) PMID:18052609

light absorption (biological process, GO:0016037)
- Q9IA35: involved in, ISS
- Q9IA36: involved in, ISS
- Q9IA33: involved in, ISS

lung development (biological process, GO:0030324)
- TGFBR2: involved in, ISS

mRNA cis splicing, via spliceosome (biological process, GO:0045292)
- NCBP2: involved in, ISS

mRNA splicing, via spliceosome (biological process, GO:0000398)
- EIF4A3: involved in, ISS

mRNA stabilization (biological process, GO:0048255)
- VIP (Glucagon / GIP / secretin / VIP family domain-containing protein): involved in, ISS

memory (biological process, GO:0007613)
- CYP19A1: involved in, IMP (occurs in hippocampal formation; happens during response to aromatase inhibitor) PMID:24105482
- Q9W618: involved in, IMP PMID:26048905

mesenchymal cell differentiation (biological process, GO:0048762)
- TGFBR2: involved in, ISS
- TGFBR1: involved in, ISS

mesenchyme migration (biological process, GO:0090131)
- ACTC1: involved in, ISS

mitotic G1 DNA damage checkpoint signaling (biological process, GO:0031571)
- CCND1: involved in, ISS

mitotic cell cycle (biological process, GO:0000278)
- ARPP19: involved in, ISS

mitotic cytokinesis (biological process, GO:0000281)
- ARL3: involved in, ISS

motor learning (biological process, GO:0061743)
- zenk (Early growth response protein): involved in, IDA (occurs in neuron; occurs in nidopallium) PMID:20107119
- Egr1 (Early growth response protein): involved in, IDA (occurs in neuron; occurs in nidopallium) PMID:20107119

Organism: Taeniopygia guttata
